zinc:bicarbonate symporter activity
Mus musculus, Gene Ontology annotations

Enables the transfer of a solute or solutes from one side of a membrane to the other according to the reaction: zinc(out) + HCO3-(out) = zinc(in) + HCO3-(in).

Identifier: GO:0140412
Synonyms: zinc:hydrogencarbonate symporter activity
Parent terms: is a zinc ion transmembrane transporter activity; is a monoatomic cation:bicarbonate symporter activity
Aspect: molecular function
Evidence codes: IDA direct assay; IEA electronic annotation; ISO sequence orthology

Genes annotated directly (1):
- Slc39a8 (solute carrier family 39 (metal ion transporter), member 8): enables, IDA PMID:18037372; IDA PMID:29337306; ISO; IEA
